Disease: BH4-deficient hyperphenylalaninemia B
Species: Mus musculus
Database: Rat Genome Database disease ontology annotations
Description: A tetrahydrobiopterin (BH4)-deficient hyperphenylalaninemia that is characterized by hyperphenylalaninemia, depletion of the neurotransmitters dopamine and serotonin, and progressive cognitive and motor deficits that has material basis in homozygous or compound heterozygous mutation in the GCH1 gene on chromosome 14q22.2.
Identifier: DOID:0112225
Synonyms: GTP cyclohydrolase 1 deficiency; GTP Cyclohydrolase I Deficiency; GTP CYCLOHYDROLASE I DEFICIENCY WITH HYPERPHENYLALANINEMIA; HPABH4B; tetrahydrobiopterin-deficient hyperphenylalaninemia B; tetrahydrobiopterin-deficient hyperphenylalaninemia due to GTP cyclohydrolase I deficiency
Parent terms: is a autosomal recessive disease; is a tetrahydrobiopterin (BH4)-deficient hyperphenylalaninemia; is a phenylketonuria
Evidence codes: IAGP association of genotype and phenotype; ISO sequence orthology

Genes annotated directly (2):
- Gch1 (GTP cyclohydrolase 1): IAGP from MouseDO; ISO from CTD; ISO from OMIM; 1 more
- Pts (6-pyruvoyl-tetrahydropterin synthase): ISO from ClinVar PMID:10319579
